Organism: Homo sapiens
Source: Gene Ontology annotations
Aspect: molecular function
Evidence codes: EXP inferred from experiment; IBA biological aspect of ancestor; IDA direct assay; IEA electronic annotation; IMP mutant phenotype

Genes annotated directly (1):
- SLC5A7 (solute carrier family 5 member 7): enables, EXP PMID:11027560; IDA PMID:11068039; IMP PMID:12237312; EXP PMID:12969261; 6 more

GO term: choline:sodium symporter activity
Enables the transfer of a solute or solutes from one side of a membrane to the other according to the reaction: choline(out) + Na+(out) = choline(in) + Na+(in).
Identifier: GO:0005307
Synonyms: sodium/choline symporter activity
Parent terms: is a choline transmembrane transporter activity; is a solute:sodium symporter activity
